Gene list: Optic neuropathy anterior ischemic
Species: Homo sapiens
Database: Enrichr library Rare Diseases AutoRIF Gene Lists
Set type: genes associated with a disease
Resource: https://amp.pharm.mssm.edu/geneshot/

Genes (114):
- TES (testin LIM domain protein)
- APRT (adenine phosphoribosyltransferase)
- COIL (coilin)
- ATM (ATM serine/threonine kinase)
- AGA (aspartylglucosaminidase)
- RPE (ribulose-5-phosphate-3-epimerase)
- MSN (moesin)
- GCA (grancalcin)
- CASP3 (caspase 3)
- TTPA (alpha tocopherol transfer protein)
- CYBB (cytochrome b-245 beta chain)
- HEBP1 (heme binding protein 1)
- ARC (activity regulated cytoskeleton associated protein)
- GSTM1 (glutathione S-transferase mu 1)
- POU4F2 (POU class 4 homeobox 2)
- GSTT1 (glutathione S-transferase theta 1)
- HLA-DRB1 (major histocompatibility complex, class II, DR beta 1)
- CHAT (choline O-acetyltransferase)
- CD4 (CD4 molecule)
- PDE5A (phosphodiesterase 5A)
- BCR (BCR activator of RhoGEF and GTPase)
- KY (kyphoscoliosis peptidase)
- NFE2L2 (NFE2 like bZIP transcription factor 2)
- FLT1 (fms related receptor tyrosine kinase 1)
- MTR (5-methyltetrahydrofolate-homocysteine methyltransferase)
- KARS1 (lysyl-tRNA synthetase 1)
- BECN1 (beclin 1)
- ABR (ABR activator of RhoGEF and GTPase)
- HPD (4-hydroxyphenylpyruvate dioxygenase)
- CCS (copper chaperone for superoxide dismutase)
- CFP (complement factor properdin)
- BAD (BCL2 associated agonist of cell death)
- TRH (thyrotropin releasing hormone)
- AIF1 (allograft inflammatory factor 1)
- ATOH7 (atonal bHLH transcription factor 7)
- HLA-A (major histocompatibility complex, class I, A)
- FES (FES proto-oncogene, tyrosine kinase)
- NGF (nerve growth factor)
- EPO (erythropoietin)
- HP (haptoglobin)
- PGD (phosphogluconate dehydrogenase)
- AVP (arginine vasopressin)
- CASP2 (caspase 2)
- NQO1 (NAD(P)H quinone dehydrogenase 1)
- TNF (tumor necrosis factor)
- CRP (C-reactive protein)
- ITGB3 (integrin subunit beta 3)
- DAO (D-amino acid oxidase)
- AHR (aryl hydrocarbon receptor)
- CAST (calpastatin)
- C2 (complement C2)
- THY1 (Thy-1 cell surface antigen)
- BEX1 (brain expressed X-linked 1)
- DTL (denticleless E3 ubiquitin protein ligase adapter)
- MBP (myelin basic protein)
- HLA-B (major histocompatibility complex, class I, B)
- PAPPA (pappalysin 1)
- MIP (major intrinsic protein of lens fiber)
- PSD (pleckstrin and Sec7 domain containing)
- TPM3 (tropomyosin 3)
- POR (cytochrome p450 oxidoreductase)
- ABO (ABO, alpha 1-3-N-acetylgalactosaminyltransferase and alpha 1-3-galactosyltransferase)
- STAR (steroidogenic acute regulatory protein)
- NOS3 (nitric oxide synthase 3)
- REN (renin)
- ERG (ETS transcription factor ERG)
- ZFAT (zinc finger and AT-hook domain containing)
- CPD (carboxypeptidase D)
- SCD (stearoyl-CoA desaturase)
- NRM (nurim)
- CSF3R (colony stimulating factor 3 receptor)
- ACAN (aggrecan)
- FOS (Fos proto-oncogene, AP-1 transcription factor subunit)
- CXCL2 (C-X-C motif chemokine ligand 2)
- CAD (carbamoyl-phosphate synthetase 2, aspartate transcarbamylase, and dihydroorotase)
- BAX (BCL2 associated X, apoptosis regulator)
- NPL (N-acetylneuraminate pyruvate lyase)
- HMOX1 (heme oxygenase 1)
- APC (APC regulator of Wnt signaling pathway)
- PRKN (parkin RBR E3 ubiquitin protein ligase)
- KIT (KIT proto-oncogene, receptor tyrosine kinase)
- ANG (angiogenin)
- CD68 (CD68 molecule)
- POU4F1 (POU class 4 homeobox 1)
- ACE (angiotensin I converting enzyme)
- RHO (rhodopsin)
- BDNF (brain derived neurotrophic factor)
- POLE (DNA polymerase epsilon, catalytic subunit)
- MTHFR (methylenetetrahydrofolate reductase)
- CNTF (ciliary neurotrophic factor)
- GFAP (glial fibrillary acidic protein)
- DCT (dopachrome tautomerase)
- C3 (complement C3)
- NOTCH3 (notch receptor 3)
- POMC (proopiomelanocortin)
- AGTR2 (angiotensin II receptor type 2)
- G6PD (glucose-6-phosphate dehydrogenase)
- PKHD1 (PKHD1 ciliary IPT domain containing fibrocystin/polyductin)
- ICOS (inducible T cell costimulator)
- C7 (complement C7)
- MPO (myeloperoxidase)
- CIC (capicua transcriptional repressor)
- CA2 (carbonic anhydrase 2)
- VEGFA (vascular endothelial growth factor A)
- ABCC8 (ATP binding cassette subfamily C member 8)
- RHOA (ras homolog family member A)
- MAL (mal, T cell differentiation protein (MAL blood group))
- PDF (peptide deformylase, mitochondrial)
- FRY (FRY microtubule binding protein)
- SRF (serum response factor)
- DPT (dermatopontin)
- CBS (cystathionine beta-synthase)
- HIF1A (hypoxia inducible factor 1 subunit alpha)
- BEX2 (brain expressed X-linked 2)
